GO term: glycine N-acyltransferase activity
Species: Canis lupus familiaris
Database: Gene Ontology annotations
Description: Catalysis of the reaction: acyl-CoA + glycine = CoA + N-acylglycine.
Identifier: GO:0047961
Parent terms: is a amino acid acyltransferase activity
Aspect: molecular function
Evidence codes: IBA biological aspect of ancestor; IEA electronic annotation

Genes annotated directly (2):
- GLYAT (glycine-N-acyltransferase): enables, IEA; IBA
- GLYATL3 (glycine-N-acyltransferase like 3): enables, IEA; IBA
